Organism: Homo sapiens
Source: CellMarker 2.0
Tissue: Intestine
Condition: Colorectal Cancer

Marker genes (2):
- CXCL13 (C-X-C motif chemokine ligand 13): experiment (PMID 33463049)
- CD4 (CD4 molecule): experiment (PMID 33463049)

Cell type: CD4+ T cell, Intestine, Colorectal Cancer
Cell Ontology: CL:0000624
Papers: Multiregion single-cell sequencing reveals the transcriptional landscape of the immune microenvironment of colorectal cancer. Clinical and translational medicine 2021 (PMID 33463049)
